Relations of Homo sapiens ZNF691 in curated interaction databases, through Pathway Commons

ZNF691 interacts with AKT1 (IntAct/BioGRID) [PMID 25640309]; ANOS1 (BioGRID) [PMID 33961781]; DHX38 (BioGRID) [PMID 33961781]; FEV (IntAct/BioGRID) [PMID 35140242]; FNTA (BioGRID) [PMID 33961781]; FNTB (BioGRID) [PMID 33961781]; FPGT (BioGRID) [PMID 33961781]; GDF9 (BioGRID) [PMID 33961781]; H1-2 (IntAct/BioGRID) [PMID 30021884]; H3C1 (IntAct/BioGRID) [PMID 29568061]; H3C10 (IntAct/BioGRID) [PMID 29568061]; H3C11 (IntAct/BioGRID) [PMID 29568061]; H3C12 (IntAct/BioGRID) [PMID 29568061]; H3C2 (IntAct/BioGRID) [PMID 29568061]; H3C3 (IntAct/BioGRID) [PMID 29568061]; H3C4 (IntAct/BioGRID) [PMID 29568061]; H3C6 (IntAct/BioGRID) [PMID 29568061]; H3C7 (IntAct/BioGRID) [PMID 29568061]; H3C8 (IntAct/BioGRID) [PMID 29568061]; HAP1 (IntAct/BioGRID/HPRD) [PMID 16169070]; LACRT (BioGRID) [PMID 33961781]; LMNA (IntAct/BioGRID) [PMID 29568061]; LRRC1 (BioGRID) [PMID 33961781]; MGME1 (BioGRID) [PMID 33961781]; NARF (BioGRID) [PMID 33961781].
ZNF691 interacts with PDCL3 (BioGRID) [PMID 33961781]; PHC2 (BioGRID) [PMID 33961781]; PICK1 (IntAct/BioGRID) [PMID 32296183]; RNF4 (BioGRID) [PMID 29180619]; SP7 (IntAct/BioGRID) [PMID 35140242]; THUMPD1 (BioGRID) [PMID 33961781]; TRIM41 (IntAct/BioGRID) [PMID 32296183]; UHRF1 (BioGRID) [PMID 33961781]; ZBTB10 (BioGRID) [PMID 33961781]; ZMYM1 (BioGRID) [PMID 33961781]; ZNF888 (BioGRID) [PMID 33961781]; ZRANB1 (BioGRID) [PMID 35944360].